GO term: regulation of translational initiation by eIF2 alpha phosphorylation
Species: Nakaseomyces glabratus CBS 138
Database: Gene Ontology annotations
Description: Any process that modulates the frequency, rate or extent of translation initiation in response to stress by the phosphorylation of eIF2 alpha.
Identifier: GO:0010998
Synonyms: eIF2 alpha phosphorylation in response to stress; regulation of translational initiation by eIF2 alpha phosphorylation in response to stress
Parent terms: is a protein phosphorylation; is a regulation of translational initiation in response to stress
Aspect: biological process
Evidence codes: IEA electronic annotation

Genes annotated directly (1):
- GCN2 (serine/threonine-protein kinase GCN2): acts upstream of or within, IEA
